Organism: Schizosaccharomyces pombe
Source: Gene Ontology annotations
Aspect: biological process
Further genes annotated only to more specific terms: 406
Evidence codes: IEA electronic annotation

Genes annotated directly (2):
- naf1 (snoRNP assembly factor Naf1): involved in, IEA
- lsm5 (U6 snRNP-associated protein Lsm5): involved in, IEA

GO term: ribonucleoprotein complex biogenesis
A cellular process that results in the biosynthesis of constituent macromolecules, assembly, and arrangement of constituent parts of a complex containing RNA and proteins. Includes the biosynthesis of the constituent RNA and protein molecules, and those macromolecular modifications that are involved in synthesis or assembly of the ribonucleoprotein complex.
Identifier: GO:0022613
Synonyms: ribonucleoprotein complex biogenesis and assembly; RNA-protein complex biogenesis
Parent terms: is a cellular component biogenesis
Child terms with annotated genes: protein-RNA complex assembly (154); ribosome biogenesis (326); ribosomal large subunit biogenesis (96); ribosomal small subunit biogenesis (109)
